# positive regulation of mesenchymal stem cell differentiation

Organism: Mus musculus
Source: Gene Ontology annotations
Aspect: biological process
Evidence codes: IDA direct assay; IEA electronic annotation; ISO sequence orthology; ISS sequence or structural similarity

Any process that activates or increases the frequency, rate or extent of mesenchymal stem cell differentiation.

Genes annotated directly (5):
- Ltbp3 (latent transforming growth factor beta binding protein 3): involved in, ISO
- Nr6a1 (nuclear receptor subfamily 6, group A, member 1): involved in, IDA PMID:11702949; IEA; ISO
- Sox5 (SRY (sex determining region Y)-box 5): involved in, ISO
- Sox6 (SRY (sex determining region Y)-box 6): involved in, ISO
- Sox9 (SRY (sex determining region Y)-box 9): involved in, ISS; IEA; ISO

Identifier: GO:2000741
Parent terms: is a positive regulation of stem cell differentiation; is a regulation of mesenchymal stem cell differentiation
Regulates: positively regulates mesenchymal stem cell differentiation
